Organism: Arabidopsis thaliana
Source: Gene Ontology annotations
Aspect: biological process
Evidence codes: IBA biological aspect of ancestor; IEA electronic annotation; IMP mutant phenotype

Genes annotated directly (6):
- AN (NAD(P)-binding Rossmann-fold superfamily protein): involved in, IMP PMID:11889033; IMP PMID:19843316
- AT14A (transmembrane protein, putative (DUF677)): acts upstream of or within, IMP PMID:22456678
- FTA (farnesyltransferase A): acts upstream of or within, IMP PMID:15128936
- MURE (ALBINO OR PALE-GREEN 13): involved in, IEA
- SPK1 (guanyl-nucleotide exchange factors;GTPase binding;GTP binding protein): involved in, IMP PMID:11826302
- TT16 (K-box region and MADS-box transcription factor family protein): acts upstream of or within, IMP PMID:12368498

Genes annotated directly: involved in, IBA (11):
ARAC1 ARAC5 ARAC9 RAC10 RAC2 RAC3 RAC6 ROP1 ROP10 ROP2 ROP9

Further genes annotated to more specific terms (4):
SUN1, WIT1, WIT2, XI-I

GO term: regulation of cell shape
Any process that modulates the surface configuration of a cell.
Identifier: GO:0008360
Parent terms: is a regulation of cell morphogenesis; is a regulation of biological quality
Child terms with annotated genes: regulation of establishment or maintenance of cell polarity regulating cell shape (4)
